Organism: Bos taurus
Source: Gene Ontology annotations
Aspect: biological process
Evidence codes: IBA biological aspect of ancestor; IEA electronic annotation

Genes annotated directly (4):
- DCP1B: involved in, IBA
- EDC4: involved in, IEA; IBA
- EDC3: involved in, IEA; IBA
- DCP1A: involved in, IBA

GO term: deadenylation-independent decapping of nuclear-transcribed mRNA
Cleavage of the 5'-cap of a nuclear-transcribed mRNA that is independent of poly(A) tail shortening.
Identifier: GO:0031087
Synonyms: deadenylylation-independent decapping
Parent terms: is a mRNA methylguanosine-cap decapping; part of nuclear-transcribed mRNA catabolic process, deadenylation-independent decay
